# glycerophosphoinositol glycerophosphodiesterase activity

Organism: Rattus norvegicus
Source: Gene Ontology annotations
Aspect: molecular function
Evidence codes: EXP inferred from experiment; IEA electronic annotation; ISO sequence orthology; ISS sequence or structural similarity

Catalysis of the reaction: 1-(sn-glycero-3-phospho)-1D-myo-inositol + H2O = sn-glycerol 3-phosphate + myo-inositol + H+.

Genes annotated directly (1):
- Gde1 (glycerophosphodiester phosphodiesterase 1): enables, EXP PMID:12576545; IEA; ISS; ISO

Identifier: GO:0047395
Parent terms: is a phosphoric diester hydrolase activity
